Structure: pericardio-peritoneal component mesothelium
Species: Mus musculus
Database: Alliance of Genome Resources curated wild-type expression
Identifier: EMAPA:16136
Parent terms: is a mesothelium; part of pericardio-peritoneal component
Aspect: anatomical structure

Genes expressed here (2):
- Tgfb2 (transforming growth factor, beta 2): (TS12, RNA in situ) PMID:7687212
- Ccbe1 (collagen and calcium binding EGF domains 1): (TS12, RNA in situ) PMID:22252499
